# Amoebiasis

Organism: Homo sapiens
Source: miEAA, miRPathDB KEGG mature

microRNAs (14):
- hsa-miR-124-3p
- hsa-miR-126-3p
- hsa-miR-127-3p
- hsa-miR-143-3p
- hsa-miR-146a-5p
- hsa-miR-203a-3p
- hsa-miR-21-5p
- hsa-miR-29a-3p
- hsa-miR-29b-1-5p
- hsa-miR-29b-3p
- hsa-miR-29c-3p
- hsa-miR-422a
- hsa-miR-451a
- hsa-miR-7-5p
